pseudopodium
Macaca mulatta, Gene Ontology annotations

A temporary protrusion or retractile process of a cell, associated with flowing movements of the protoplasm, and serving for locomotion and feeding.

Identifier: GO:0031143
Synonyms: pseudopod; pseudopodial protrusion
Parent terms: is a plasma membrane bounded cell projection
Child terms with annotated genes: pseudopodium membrane (1)
Aspect: cellular component
Evidence codes: IEA electronic annotation; ISS sequence or structural similarity

Genes annotated directly (1):
- F2RL1 (F2R like trypsin receptor 1): located in, IEA; ISS

Genes annotated directly: located in, IEA (15):
- A0A1D5RJ78
- ACTN1 (actinin alpha 1)
- ACTN2 (actinin alpha 2)
- ACTN3 (actinin alpha 3)
- ACTN4 (actinin alpha 4)
- ARRB1 (arrestin beta 1)
- CAPN2 (calpain 2)
- KLHL41 (kelch like family member 41)
- MAPK1 (mitogen-activated protein kinase 1)
- MAPK3 (mitogen-activated protein kinase 3)
- MSN (moesin)
- PLA2G6 (phospholipase A2 group VI)
- RAB25 (RAB25, member RAS oncogene family)
- RAF1 (Raf-1 proto-oncogene, serine/threonine kinase)
- VAMP7 (vesicle associated membrane protein 7)
